Organism: Rattus norvegicus
Source: miEAA, GO Annotations indirect mature

microRNAs (3):
- rno-miR-1-3p
- rno-miR-133a-3p
- rno-miR-133a-5p

microRNA set: blood vessel diameter maintenance (GO:0097746)
